autosomal dominant Robinow syndrome 2
Xenopus tropicalis, Alliance of Genome Resources disease annotations

A Robinow syndrome characterized by autosomal dominant inheritance of mesomelic limb shortening, genital hypoplasia, and distinctive facial features that has material basis in heterozygous mutation in the DVL1 gene on chromosome 1p36.

Identifier: DOID:0060765
Synonyms: DRS2; DVL1-RELATED CONDITION
Parent terms: is a autosomal dominant disease; is a Robinow syndrome
Evidence codes: IEA electronic annotation

Associated genes (1):
- dvl1 (dishevelled segment polarity protein 1): implicated via orthology, IEA based on DVL1 (Hsa)
